# regulation of type III interferon production

Organism: Homo sapiens
Source: Gene Ontology annotations
Aspect: biological process
Evidence codes: TAS traceable author statement

Any process that modulates the frequency, rate, or extent of type III interferon production. Interferon lambda is the only member of the type III interferon found so far.

Genes annotated directly (2):
- IFIH1 (interferon induced with helicase C domain 1): involved in, TAS PMID:21616437
- RIGI (RNA sensor RIG-I): involved in, TAS PMID:21616437

Further genes annotated to more specific terms (3):
- GBP7 (guanylate binding protein 7)
- MIR29B1 (microRNA 29b-1)
- IL32 (interleukin 32)

Identifier: GO:0034344
Synonyms: regulation of type III IFN production
Parent terms: is a regulation of cytokine production
Regulates: regulates type III interferon production
Child terms with annotated genes: negative regulation of type III interferon production (2); positive regulation of type III interferon production (1)
